Organism: Gallus gallus
Source: Gene Ontology annotations
Aspect: biological process
Evidence codes: IEA electronic annotation

Genes annotated directly (1):
- RALBP1 (ralA binding protein 1): involved in, IEA

GO term: doxorubicin transport
The directed movement of a doxorubicin into, out of or within a cell, or between cells, by means of some agent such as a transporter or pore.
Identifier: GO:1900753
Synonyms: (1S,3S)-3,5,12-trihydroxy-3-(hydroxyacetyl)-10-methoxy-6,11-dioxo-1,2,3,4,6,11-hexahydrotetracen-1-yl 3-amino-2,3,6-trideoxy-alpha-L-lyxo-hexopyranoside transport
Parent terms: is a organic hydroxy compound transport; is a nitrogen compound transport; is a glycoside transport
